# MET-ENKEPHALIN

Organism: Homo sapiens
Source: Probes & Drugs

Targets (4):
- OPRM1 (opioid receptor mu 1): biochemical pActivity 9.19
- OPRD1 (opioid receptor delta 1): biochemical pActivity 8.88
- OPRK1 (opioid receptor kappa 1): biochemical pActivity 6.0
- OPRL1 (opioid related nociceptin receptor 1): biochemical pActivity 6.0
